Cell type: Profibrotic macrophage, Undefined
Species: Homo sapiens
Database: CellMarker 2.0
Papers: Single-Cell Transcriptomic Analysis. Comprehensive Physiology 2020 (PMID 32163201)
Tissue: Undefined
Condition: normal

Marker genes (2):
- PDGF-AA: experiment (PMID 32163201)
- CX3CR1 (C-X3-C motif chemokine receptor 1): experiment (PMID 32163201)
